Organism: Rattus norvegicus
Source: miEAA, GO Annotations indirect mature

microRNAs (6):
rno-miR-212-3p, rno-miR-132-3p, rno-miR-199a-5p, rno-miR-290, rno-miR-181c-5p, rno-miR-27a-3p

microRNA set: positive regulation of reactive oxygen species biosynthetic process (GO:1903428)
